SK-HEP-1
Homo sapiens, Harmonizome dataset GDSC Cell Line Gene Expression Profiles

Human liver adenocarcinoma cell line; established from the ascites of a 52-year-old Caucasian man in 1971. (BRENDA Tissue and Enzyme Source Ontology, BTO_0003477)

Set type: cell line
Association: gene-cell line associations by differential expression of gene across cell lines
Measurement: gene expression by microarray

High expression (93):
SLC16A2, ABCB9, SLC18A3, CDK17, TBC1D12, CPNE7, TXNRD2, ABI3BP, C7, NEDD4, ANKRD1, ARHGAP22, ANPEP, CSF3, EVC, DNAJB4, WNT5B, DYSF, DPH5, PAK1IP1, DOCK4, DYNC1H1, SLC25A37, COL13A1, HSF2BP,
FOSL1, DRAM1, TTLL5, OXTR, CDCA4, DNAJB6, CRADD, DNMBP, AATF, FGF2, BMPER, SNAPC1, SMCP, PGRMC2, NEDD4L, ASAP1-IT1, NLRP3, NEK11, PAPPA, ERCC6, IL1RAPL1, FZD2, ERCC2, SMURF2, ERBIN,
MME, PLAUR, AMPD3, KRT34, TM7SF3, NAV3, RPP21, NLE1, NALF2, DLC1, ADAMTS1, TMEM14B, TUBGCP2, RXRB, VNN1, VAC14, PTGIR, IL1B, FBN2, FJX1, M6PR, CUL4B, PDE1C, LOC440895, ADAMTS6,
CAP2, RANGAP1, CYB5R2, TWF2, L1CAM, BABAM2, TNIP1, MT1H, MYO1D, GNPDA1, POU2F2, PLEKHM2, SERTAD2, KRT33A, FGF1, ELK3, GPRASP3, GLIPR1

Low expression (157):
XPO4, LILRA1, FGFR2, SIGLEC1, ZMYM2, MPHOSPH8, ZMYM5, PSPC1, MGST2, TSHR, RPGRIP1, SLC27A3, ACF, ZNF137P, IFT88, H2AC16, TSPYL1, RUNX2, H4C6, NDE1, ZNF287, ABAT, NBR2, ASPN, KIAA0040,
CREM, ZNF273, KCNH7, RTN1, EPB41, SOX21, SEZ6L, ZBTB5, KIR3DL2, CPLX2, SLC10A2, DNAI2, RNF17, SYNGR3, FETUB, PSMA4, SLCO1C1, CD84, DDX4, ZAP70, ADRB3, IL12RB2, CP, LTK, PAK1,
FOSB, LILRA5, ERMP1, MAP3K13, IKZF1, MAGEL2, SH2D3A, CNNM4, SMARCA4, NID2, RHD, POM121L9P, MC5R, NCAM1, POU3F1, SCN1B, MTHFS, NPAS3, FBLN5, TLE3, MS4A12, CHRNA3, GDF3, PITPNC1, TAT,
HDAC11, RAB11A, SPOCK2, TOX3, KDM4D, NGRN, MBD4, COQ9, POLR3E, N4BP1, NQO1, AP3S2, TAAR2, BANK1, ARHGDIG, PIP5K1B, HIGD1B, TRPC3, ASCC1, ZNF41, CACNG4, HCG4B, NDUFAB1, FPR3, F2RL2,
TMEM100, OVGP1, MYCNOS, BPGM, SP1, NTN1, H3C3, ARRB1, ASF1A, SLC16A8, H3-3A, PARL, SLC1A7, SMC3, H3C7, AGL, PLA1A, NAPG, ARHGAP26, ETFDH, IRAK3, GUCY2D, ZNF701, FUT1, HOXA2,
PDZD7, AP1G1, ZNF468, ABHD3, RBP4, PDGFRB, CCL17, ACTL8, MSTN, OR2H1, HNRNPH1, PTGIS, BAZ2B, ZNF117, CLDN11, LRRC17, HMX1, DEXI, EMC8, MYF6, MEP1A, SEC62, H1-3, ZNF675, PDSS2,
GTF2A2, FBXW7, VASH2, H3C12, CPT2, DRP2, SLC5A2
